Imatinib mesylate
Homo sapiens, DSigDB

Evidence: text mining of abstracts

Genes named with it (181):
- ABCA1: PMID 22300707, 22987942, 23883479, 21534915, 20525481, 22282465
- ABCG2: PMID 21883244, 20016370, 23716542, 24123600, 21474977, 21474977
- ACKR5: PMID 21367918, 22211798, 24112389, 19965620, 19797221, 23897225
- ACP2: PMID 21935477, 23174907, 24819026, 21390209, 21134860
- AGT: PMID 22468479, 23272163, 20953927, 24305542, 22376037
- ALB: PMID 22875698, 23503441, 20177019, 24217870, 21234641, 23963760
- ALK: PMID 21368456, 21854543, 21428883, 22617245, 24710307, 24712007
- ANO1: PMID 24484970, 20199801, 20442644, 22593460, 22269660, 21459336
- APP: PMID 20811458, 20811458, 22681044, 19924144, 21842698, 20307292
- ARHGEF1: PMID 21791426, 24705490, 21946665, 23328954, 22993661, 22862946
- ARSH: PMID 20345830, 21369701, 22349215, 22988110, 24598782
- ASPA: PMID 21418740, 22395361, 24755409, 22617440, 19912986, 23765161
- ATN1 (atrophin 1): PMID 21931114, 23040543, 22829152, 22583069, 21163528, 20179085
- ATP6V0A2: PMID 22739668, 21902100, 21902100, 23099009, 24758502, 23936759
- ATP8A2 (ATPase phospholipid transporting 8A2): PMID 22772337, 25016795, 20423990, 21417343, 22665524, 21212528
- AURKB: PMID 24037106, 23277196, 20807497, 22280319, 24106839, 22956139
- AURKC: PMID 23204129, 23204129, 20145140, 20145140, 22101270, 22829191
- AWAT2: PMID 20882527, 21239531, 24763825, 24455115, 20952511, 24524084
- BBS9: PMID 23559824, 21549035, 23574742, 22865010, 22857863, 21220135
- BCL2 (BCL2 apoptosis regulator): PMID 21115411, 22414011, 20499309, 23209150, 23345330, 24989284
- BCL2L1 (BCL2 like 1): PMID 23548786, 22033489, 23233089, 22211240, 22211240, 24088895
- BCR: PMID 19839938, 22901309, 22388797, 19943786, 21431633, 21438130
- BECN1: PMID 21418740, 24136016, 24755409, 22617440, 21132731, 23765161
- BRCA1: PMID 20577839, 21145591, 24878083, 21556318, 24455115, 22915985
- BRIP1: PMID 22674382, 22674382, 22780968, 22780968, 21789226, 21789226
- BTK: PMID 22777068, 23719297, 25016814, 22612424, 22829191, 22830347
- CASP3: PMID 20307198, 19588498, 20849385, 19701750, 21729541, 24989284
- CASP8: PMID 24147007, 20564078, 23294316, 21751237, 22349215, 23613979
- CASP9: PMID 23294316, 21041536, 21943109, 22200699, 23994742, 23878608
- CD34: PMID 20658361, 22202331, 22294424, 23095523, 22202330, 22202277
- CD4: PMID 21687392, 23394269, 22976063, 21188449, 20585556, 21676437
- CD44: PMID 22076958, 21462307, 20830748, 23374223, 23374223, 23285214
- CD8A: PMID 21687392, 20720403, 22072555, 22912393, 20662899, 23591360
- CDH2: PMID 21367918, 20146241, 23638973, 20388540, 22002244, 20717963
- CDK4: PMID 24417566, 21536647, 21084242, 20639548, 20497911
- CDKN2A: PMID 21237497, 22167411, 23221606, 21181412, 23827110, 21387093
- CDT1: PMID 21418741, 22883199, 23522975, 20016370, 23683876, 23611223
- CEACAM1: PMID 20978751, 23473999, 23197234, 20225261, 20607326
- CEBPZ: PMID 23669204, 20159939, 22057509, 21622141, 21949869
- CNR1: PMID 21189269, 22366659, 21946192, 23426954, 23426954, 21928146
- CNTNAP1: PMID 22019726, 20141436, 22300134, 21523337, 21302443, 24724063
- COG3: PMID 21279555, 21446845, 21637917, 22425393, 20525481, 21421113
- COX8C: PMID 22456195, 23688748, 21821701, 25023053, 25023053, 23754495
- CR1: PMID 22339825, 21707583, 24606651, 22209888, 21390209
- CRKL: PMID 24618035, 22782217, 21694468, 21429397, 22592606, 21569802
- CSF1: PMID 21823110, 22572726, 18990370, 18990370, 20156689, 21577109
- CSF1R: PMID 21586300, 21823110, 21847523, 22572726, 18990370, 24718867
- CSF2: PMID 25012565, 20886606, 21687392, 20048335, 24013666, 22289991
- CSF3: PMID 22516264, 20499235, 20499235, 20658954, 21646773, 21703986
- CXCL12: PMID 22516264, 24778155, 22889761, 22034611, 22005789, 20179085
- CYCS: PMID 21943109, 22245431, 23613979, 23201011, 24296301, 24502926
- CYGB: PMID 22116657, 23657159, 24293093, 23028140, 24095864, 23117072
- CYP2C8: PMID 23657159, 22014153, 22014153, 23028140, 21311410, 21311410
- CYREN: PMID 20559633, 22202332, 22722872, 24393969, 22134886, 23668619
- DDR2: PMID 24309387, 24063969, 19900123, 21586300, 23092343, 21523440
- DES: PMID 24083738, 22800481, 21358303, 23479771, 21191613, 21386653
- EGF: PMID 20080487, 22425393, 23913859, 23221606, 21807458, 23638973
- EGFR (epidermal growth factor receptor): PMID 21970335, 23130185, 22654456, 20685895, 23018215, 22846978
- ELF3: PMID 21342791, 22650230, 23972517, 21158719, 20206141, 23233089
- EPHB2: PMID 23395818, 21098700, 23932071, 24415355, 23752188, 20002159
- ERBB2: PMID 21336995, 20210773, 23936456, 23936456, 20164240, 24944464
- ETV6: PMID 24053143, 22541084, 20164181, 20164181, 22634393
- EVPL: PMID 22761178, 22019726, 20141436, 22300134, 22995644, 21523337
- F9: PMID 21098708, 21235817, 22762548, 22190365, 23099479, 24367707
- FGF13: PMID 24596204, 24408322, 24408322, 21763682, 21763682
- FLT1 (fms related receptor tyrosine kinase 1): PMID 22286373, 22015552, 21323568, 22846978, 19690858, 21677482
- FN1: PMID 22986508, 20830748, 21751237, 20522708, 22461388, 24119229
- FOXO3 (forkhead box O3): PMID 20231287, 20130650, 21443467, 22467095, 22467095, 21443462
- GINS1: PMID 22306903, 24070327, 22245431, 23877223, 20959405
- GPX1: PMID 21292323, 24691473, 24691473, 24401847, 24401847
- H2AX: PMID 20028860, 24830786, 23204129, 22388075, 24586514
- HBB: PMID 20054670, 23077812, 21252092, 20177019, 23174881, 23318257
- HLP: PMID 22215488, 24844604, 22014153, 23028140, 21350820, 21635257
- HMOX1: PMID 24167056, 23092325, 23092325, 21781496, 21781496, 23867390
- HPD: PMID 21138592, 20569296, 20137810, 22780227, 21598241, 24747551
- HRAS: PMID 22282465, 23479771, 23702733, 21191613, 20471511, 21677471
- HSD17B1: PMID 22076958, 23408993, 21462307, 21157039, 23285214, 22829019
- IFNA1 (interferon alpha 1): PMID 20922524, 23238589, 22538973, 23433424, 20886606, 21143150
- IFNA17: PMID 20922524, 23213545, 20220063, 22191465, 24372965, 22922489
- IFNG: PMID 20007806, 23432194, 22199060, 20143399, 20959405
- IGF1R (insulin like growth factor 1 receptor): PMID 20943628, 20799000, 22516345, 22925034, 22925034, 21659463
- IGFBP1: PMID 22378641, 23322583, 23716272, 22215903, 23470622, 21325637
- IGLL3P: PMID 23938130, 21472487, 21534871, 23000741, 24297450, 22339953
- IKZF1: PMID 20684991, 24366361, 22110503, 21387093, 24724051, 23591360
- IKZF3: PMID 23536337, 23934322, 23334483, 22831984, 22262331, 22739667
- IL12B: PMID 22145801, 23754495, 23754495, 23984520, 23984520
- IL2: PMID 20016370, 24626639, 24626639, 20007806, 24524084, 22743761
- IL27 (interleukin 27): PMID 23947692, 21968742, 21968742, 21188449, 24417820
- IL2RA: PMID 22742558, 23394269, 22829152, 22410759, 22204395, 21442641
- IL3: PMID 21634019, 23887971, 22782217, 24479586, 21943129, 24652072
- IL4: PMID 22015344, 21293142, 22709239, 23992268, 20201077, 20201077
- IL5: PMID 19728396, 20303627, 21171248, 22289991, 23992268, 21761433
- IL6: PMID 23284953, 21220745, 22507133, 22507133, 22068968, 21938724
- INS: PMID 21466892, 20428337, 21602604, 23037470, 22350755, 23179903
- INSR: PMID 21602604, 24173542, 22215903, 22658485, 21325637
- JAK2: PMID 24293258, 20805747, 23556077, 23556077, 21446845, 24007855
- KDR: PMID 22286373, 21682105, 24391050, 22069175, 23932071, 23932071
- KIT (KIT proto-oncogene, receptor tyrosine kinase): PMID 21717109, 23608618, 21295132, 21874433, 21874433, 23224721
- KRT6B: PMID 24305627, 21821707, 20717963, 20724445, 20497911
- LDHA: PMID 21937741, 21844991, 23122377, 20858719, 22508306, 21061151
- MAP3K1: PMID 24136016, 22141136, 20857409, 23518796, 24855825, 21727212
- MAPK14: PMID 22097958, 20621496, 22350755, 20337484, 24848114, 19653139
- MAPK3: PMID 20811709, 20079431, 23932071, 20596710, 22350755, 23146907
- MCL1: PMID 24759597, 24947165, 20006997, 22349810, 21220745, 20153728
- MET: PMID 23207803, 20180814, 20180814, 21697284, 22130229, 21428883
- MMP2: PMID 22507133, 24659124, 21249321, 22576800, 22461388, 25020440
- MMVP1: PMID 23229016, 25023053, 21663515, 20551067, 21527515
- MPO: PMID 22015493, 21228332, 20408881, 23787115, 21925495
- MRC1: PMID 23993428, 20605207, 21463107, 20385986, 21990394, 21442637
- MTOR: PMID 23471704, 21715304, 20499309, 23395818, 22055970, 23966159
- MYC (MYC proto-oncogene, bHLH transcription factor): PMID 23518349, 23209150, 21460180, 22842456, 24370036, 22096574
- NFKB1: PMID 20417730, 20482842, 20371728, 20228816, 19797221
- NFKBIL1: PMID 21311410, 21311410, 21212528, 23394475, 23340295, 23340295
- NRAS: PMID 23775962, 20471511, 24132921, 23420410, 24724063
- NSG1: PMID 20042273, 23818358, 21181412, 20442314, 23229920, 22245431
- OPTN: PMID 23198834, 21642685, 23277171, 21935477, 22211798, 22020623
- PARP2: PMID 23922929, 21115411, 20031210, 22995644, 22641215, 22641215
- PAX3: PMID 22262776, 22245431, 22710719, 22898871, 21482077, 20639548
- PCNA: PMID 20499309, 21975872, 20043176, 22068968, 24112389, 23542172
- PDGFA: PMID 22900848, 23025904, 21659960, 21902100, 24136010, 23505219
- PDGFRA: PMID 20385106, 20947481, 23232855, 20621681, 23860199, 22606444
- PDGFRB: PMID 22488677, 23527324, 20439456, 24092349, 20967481, 21566433
- PGAP1 (post-GPI attachment to proteins inositol deacylase 1): PMID 21157039, 20720403, 23328954, 24967705, 23827112
- PGP: PMID 19629393, 22650230, 24129092, 22068968, 23213550, 21781496
- PHETA1: PMID 20849385, 22183070, 22023530, 24969884, 21892628, 25098340
- PI3: PMID 23598197, 23462796, 22286584, 22474082, 20713033, 20380722
- PLXNA3: PMID 23459449, 24606656, 20583894, 22473587, 24606650, 20411543
- POLD4: PMID 21446845, 22097958, 22350755, 23383209, 23162799, 23994742
- POTEF: PMID 24618035, 20830748, 21347248, 24759231, 23638973, 23984520
- PPARG (peroxisome proliferator activated receptor gamma): PMID 22594682, 23891770, 21323568, 24391050, 24370036, 24553365
- PR@: PMID 24423952, 21875491, 22202331, 21469980, 22889747, 24238762
- PRDX2: PMID 22241070, 23383209, 21168502, 22659387, 23432194, 24524084
- PRRT2: PMID 20500152, 20206383, 20876800, 22855655, 22516345, 22577569
- PRSS27: PMID 21242185, 23186533, 23751892, 23385615, 20076959
- PTEN: PMID 19880181, 23127398, 24091144, 23231951, 22285130, 21757001
- PTK2B (protein tyrosine kinase 2 beta): PMID 24176282, 20471842, 22659387, 21299849, 21392556, 25020440
- PTPRC: PMID 22157734, 21191613, 22189238, 23749045, 21676437
- RAF1: PMID 21637917, 21535294, 22169110, 24408322, 20851205
- RHCE (Rh blood group CcEe antigens): PMID 20633965, 22348015, 20303627, 20558942, 24603276, 21641642
- RHO: PMID 24339689, 20108097, 20128654, 20545220, 21258187
- RNASEH2A: PMID 21892628, 22096574, 21938724, 22141136, 21622141, 21935931
- ROCK1: PMID 20124232, 20130650, 23174907, 24662671, 20201077, 20201077
- ROS1: PMID 19912986, 21041018, 21789194, 20354828, 22617245
- RPS6KB1: PMID 19881535, 24091670, 22988110, 23470622, 24502926
- RRBP1: PMID 21258876, 24322486, 22806436, 23385615, 21761433, 22926771
- RUNX1: PMID 22372463, 20682391, 20855863, 23751892, 23751892, 22634393
- S100A1: PMID 24083738, 24551695, 22453069, 22736149, 21655642, 23268086
- SART3: PMID 20811709, 20579391, 22474082, 23505219, 24451820
- SETD2: PMID 24370036, 21789194, 21970364, 23480638, 22246173, 23012449
- SGSM3: PMID 22350755, 21996703, 22089930, 20851205, 20811727, 24155950
- SH3PXD2A: PMID 24397072, 20118001, 24053143, 22379288, 24975339, 20224640
- SIRT1: PMID 22340598, 22207735, 22410779, 23394612, 24967705
- SLC22A1: PMID 20421539, 22883199, 22508387, 20971815, 20634379, 20634379
- SLC22A3: PMID 24326234, 22467682, 22829019, 21252289, 22708678
- SLCO1A2: PMID 21508937, 24469953, 21633340, 21633340, 25087954, 22875622
- SMUG1: PMID 20559633, 21136137, 21400009, 22542728, 22899201, 20442311
- SNRPN: PMID 24083738, 21655642, 23268086, 24375257, 24321339
- SORD: PMID 22855636, 21534873, 24758502, 22968735, 24124608
- SRC: PMID 21528941, 20001232, 21902298, 22233429, 23049365, 24420842
- STAT1: PMID 22314612, 24969884, 21935477, 23759247, 23825585, 22204395
- STAT3: PMID 21368456, 19701750, 20006997, 21220745, 24969884, 24969884
- SYK: PMID 23100514, 22777068, 21730355, 22612424, 21854543, 22829191
- TACR2: PMID 21459800, 22889761, 22034611, 22005789, 21670103, 20179085
- TCOF1: PMID 21364010, 24641422, 19837126, 23363047, 23613627, 22151181
- THM: PMID 23375402, 21710245, 21710245, 20859122, 20859122, 20859122
- TLK2: PMID 22116466, 21533110, 20145140, 24462709, 23470622
- TNF: PMID 21533122, 23284953, 23518411, 21847523, 23972653, 20007806
- TP53: PMID 22901309, 23598363, 21386652, 24579771, 23400594, 23660976
- TPM3: PMID 20367437, 19839938, 22901309, 22388797, 21292323, 21438130
- TPSD1: PMID 19728396, 21689725, 21362052, 22410759, 22583069, 22338992
- TRAF3 (TNF receptor associated factor 3): PMID 23247615, 22879938, 21431633, 22174159, 24950332, 20137141
- TRAPPC9: PMID 22950685, 24448744, 22898683, 23814859, 23133799, 20237866
- TSC1: PMID 23484077, 22453014, 23209150, 22521726, 21299458, 22765013
- TSHR: PMID 24152907, 22125447, 21659960, 21387285, 24378417, 23947692
- USO1: PMID 19965667, 24442252, 21986636, 22960387, 19584824, 24553398
- VEGFA: PMID 23408993, 23025904, 20716845, 20042679, 24478055, 21540861
- VIM: PMID 23001300, 22453069, 23307085, 23638973, 24375257, 21191613
- WT1: PMID 20107936, 20428337, 20633041, 24723681, 20955401, 20561402
- XIAP: PMID 24759597, 23891189, 23998582, 22033489, 20499132
- YWHAG: PMID 20832303, 21242185, 23707389, 21712707, 21041536, 21962576
- ZHX2: PMID 21599631, 23140824, 22169110, 20388063, 21905615, 22968735
